SCYL1 (Homo sapiens): relations recorded in MSigDB transcription factor motif sets

SCYL1 has its expression controlled by ARNT; ATF6; HIF1A; MAX; MYC; MYCN; SP1.